GO term: cholesterol transfer activity
Species: Drosophila melanogaster
Database: Gene Ontology annotations
Description: Removes cholesterol from a membrane or a monolayer lipid particle, transports it through the aqueous phase while protected in a hydrophobic pocket, and brings it to an acceptor membrane or lipid particle.
Identifier: GO:0120020
Synonyms: cholesterol carrier activity
Parent terms: is a sterol transfer activity
Aspect: molecular function
Evidence codes: IBA biological aspect of ancestor; IMP mutant phenotype; ISS sequence or structural similarity

Genes annotated directly (4):
- Npc2a (Niemann-Pick type C-2a): enables, ISS
- Start1 (Start1): enables, ISS
- Osbp (Oxysterol binding protein): enables, IMP (part of trans-Golgi network membrane organization) PMID:22234859
- CG11069 (uncharacterized protein): contributes to, IBA
